# Mangostin CTD 00001026

Organism: Homo sapiens
Source: Enrichr library DSigDB
Set type: genes related to a drug: targets, kinase assay hits, perturbation signatures and literature links
Resource: http://tanlab.ucdenver.edu/DSigDB/DSigDBv1.0/

Genes (26):
- PARP1 (poly(ADP-ribose) polymerase 1)
- CYCS (cytochrome c, somatic)
- CYP1A2 (cytochrome P450 family 1 subfamily A member 2)
- AIFM1 (apoptosis inducing factor mitochondria associated 1)
- BAX (BCL2 associated X, apoptosis regulator)
- MAPK3 (mitogen-activated protein kinase 3)
- ESR1 (estrogen receptor 1)
- MAPK1 (mitogen-activated protein kinase 1)
- CYP2C9 (cytochrome P450 family 2 subfamily C member 9)
- TDP1 (tyrosyl-DNA phosphodiesterase 1)
- CASP9 (caspase 9)
- USP2 (ubiquitin specific peptidase 2)
- AKT1 (AKT serine/threonine kinase 1)
- HSD17B10 (hydroxysteroid 17-beta dehydrogenase 10)
- MAPT (microtubule associated protein tau)
- MDM2 (MDM2 proto-oncogene)
- TP53 (tumor protein p53)
- TFF1 (trefoil factor 1)
- STK33 (serine/threonine kinase 33)
- HPGD (15-hydroxyprostaglandin dehydrogenase)
- CYP2C19 (cytochrome P450 family 2 subfamily C member 19)
- CASP8 (caspase 8)
- CYP2D6 (cytochrome P450 family 2 subfamily D member 6 (gene/pseudogene))
- BID (BH3 interacting domain death agonist)
- BCL2 (BCL2 apoptosis regulator)
- CASP7 (caspase 7)
